# BCOR (BCL6 corepressor) (part 1 of 3)

Organism: Homo sapiens
Source: TFLink, small- and large-scale evidence

Targets (10633):
AAAS, AACS, AAMDC, AAMP, AANAT, AAR2, AARS1, AARS2, AARSD1, AASDH, AATF, ABAT, ABCA1, ABCA2, ABCA3, ABCA5, ABCA7, ABCB10, ABCB6, ABCB8, ABCB9, ABCC10, ABCC3, ABCC4, ABCC5,
ABCD1, ABCD2, ABCD3, ABCD4, ABCE1, ABCF2, ABCF3, ABCG4, ABHD10, ABHD11, ABHD12, ABHD13, ABHD14A-ACY1, ABHD14B, ABHD15, ABHD17A, ABHD17B, ABHD18, ABHD3, ABHD6, ABI1, ABI2, ABI3, ABI3BP, ABITRAM,
ABL1, ABLIM2, ABLIM3, ABR, ABRACL, ABRAXAS2, ABT1, ABTB1, ABTB2, ABTB3, ACAA1, ACAA2, ACACB, ACAD10, ACAD11, ACAD8, ACAD9, ACADM, ACADS, ACADSB, ACADVL, ACAP1, ACAP2, ACAP3, ACBD3,
ACBD4, ACBD5, ACBD6, ACBD7, ACCS, ACE, ACER2, ACER3, ACHE, ACIN1, ACKR2, ACKR3, ACLY, ACO1, ACO2, ACOT13, ACOT2, ACOT7, ACOT8, ACOT9, ACOX1, ACOX2, ACOX3, ACOXL, ACP1,
ACP2, ACP3, ACP4, ACP5, ACP6, ACRBP, ACSF2, ACSL1, ACSL3, ACSL6, ACSM1, ACSM4, ACSS1, ACTA2, ACTB, ACTG1, ACTL6A, ACTL8, ACTN1, ACTN2, ACTN3, ACTN4, ACTR10, ACTR1A, ACTR1B,
ACTR2, ACTR3, ACTR3B, ACTR3C, ACTR5, ACTRT3, ACVR1, ACVR1B, ACVR2A, ACVR2B, ACY3, ACYP1, ACYP2, ADA, ADAM10, ADAM15, ADAM17, ADAM19, ADAM22, ADAM23, ADAM28, ADAM8, ADAM9, ADAMTS1, ADAMTS14,
ADAMTS17, ADAMTS6, ADAMTS7, ADAMTSL4, ADAMTSL5, ADAP2, ADAR, ADARB1, ADAT1, ADAT2, ADAT3, ADCK1, ADCY3, ADCY5, ADCY6, ADCY7, ADCY9, ADD1, ADD2, ADGRA2, ADGRB2, ADGRD1, ADGRE1, ADGRE3, ADGRF3,
ADGRG1, ADGRG4, ADGRG5, ADGRG6, ADH5, ADHFE1, ADI1, ADISSP, ADK, ADM, ADM2, ADNP, ADNP2, ADO, ADORA1, ADORA2A, ADORA2B, ADORA3, ADPRM, ADPRS, ADRA2B, ADRA2C, ADRB1, ADRM1, ADSL,
ADSS1, ADSS2, AEN, AFAP1, AFDN, AFF1, AFF2, AFF3, AFF4, AFG1L, AFG2A, AFG2B, AFG3L2, AFMID, AFTPH, AGA, AGAP1, AGBL2, AGBL3, AGBL5, AGFG1, AGFG2, AGK, AGL, AGMAT,
AGO1, AGO2, AGO3, AGO4, AGPAT2, AGPAT3, AGPAT5, AGPS, AGRN, AGTPBP1, AGTRAP, AHCTF1, AHCY, AHCYL1, AHCYL2, AHDC1, AHI1, AHSA1, AHSA2P, AIDA, AIFM1, AIFM3, AIG1, AIMP2, AIP,
AIRIM, AJAP1, AJM1, AJUBA, AK1, AK2, AK5, AK7, AK8, AK9, AKAP1, AKAP10, AKAP11, AKAP13, AKAP19, AKAP3, AKAP5, AKAP7, AKAP8, AKAP8L, AKAP9, AKIP1, AKIRIN1, AKIRIN2, AKNA,
AKNAD1, AKR1B1, AKR1D1, AKR7A2, AKT1, AKT2, ALAD, ALAS1, ALCAM, ALDH16A1, ALDH18A1, ALDH1A1, ALDH1B1, ALDH1L2, ALDH2, ALDH3A2, ALDH3B1, ALDH3B2, ALDH4A1, ALDH5A1, ALDH9A1, ALDOA, ALG1, ALG10, ALG10B,
ALG11, ALG12, ALG14, ALG2, ALG3, ALG5, ALG8, ALG9, ALKBH1, ALKBH2, ALKBH3, ALKBH4, ALKBH5, ALKBH7, ALKBH8, ALLC, ALMS1, ALOX5, ALOXE3, ALPK1, ALPL, ALS2, ALS2CL, ALX4, ALYREF,
AMACR, AMBRA1, AMD1, AMDHD1, AMDHD2, AMER1, AMFR, AMIGO1, AMIGO2, AMMECR1, AMMECR1L, AMN, AMN1, AMPD3, AMZ2, ANAPC10, ANAPC13, ANAPC15, ANAPC16, ANAPC2, ANAPC4, ANAPC5, ANAPC7, ANG, ANGEL1,
ANGEL2, ANGPTL4, ANGPTL6, ANK1, ANK3, ANKAR, ANKDD1A, ANKFY1, ANKH, ANKHD1, ANKHD1-EIF4EBP3, ANKIB1, ANKLE1, ANKLE2, ANKMY2, ANKRA2, ANKRD10, ANKRD11, ANKRD12, ANKRD13A, ANKRD13B, ANKRD13C, ANKRD13C-DT, ANKRD13D, ANKRD16,
ANKRD17, ANKRD18A, ANKRD18B, ANKRD23, ANKRD24, ANKRD26, ANKRD27, ANKRD28, ANKRD31, ANKRD33, ANKRD33B, ANKRD34A, ANKRD34B, ANKRD36, ANKRD36B, ANKRD36C, ANKRD37, ANKRD39, ANKRD40, ANKRD42, ANKRD45, ANKRD46, ANKRD49, ANKRD52, ANKRD53,
ANKRD54, ANKRD6, ANKRD62, ANKRD63, ANKRD7, ANKRD9, ANKS1A, ANKS3, ANKS6, ANKUB1, ANKZF1, ANLN, ANO1, ANO10, ANO6, ANO7, ANO8, ANP32A, ANP32B, ANP32E, ANPEP, ANTKMT, ANTXR1, ANTXRL, ANXA11,
ANXA2, ANXA2R, ANXA3, ANXA4, ANXA5, ANXA6, ANXA7, AOPEP, AP1AR, AP1G1, AP1G2, AP1M1, AP1M2, AP1S1, AP1S2, AP1S3, AP2A1, AP2M1, AP2S1, AP3B1, AP3B2, AP3D1, AP3M1, AP3M2, AP3S1,
AP4B1, AP4E1, AP4M1, AP5B1, AP5M1, AP5S1, AP5Z1, APAF1, APBA1, APBA3, APBB1, APBB1IP, APBB2, APBB3, APC, APC2, APEH, APEX1, APEX2, APH1A, API5, APIP, APLF, APLN, APLP2,
APMAP, APOBEC2, APOBEC3B, APOBEC3D, APOBR, APOL6, APOLD1, APOO, APOOL, APPBP2, APPL1, APPL2, APRT, APTX, AQP1, AQP10, AQP11, AQP8, AQR, ARAF, ARAP1, ARAP2, ARB2A, ARCN1, AREG,
AREL1, ARF1, ARF3, ARF5, ARF6, ARFGAP1, ARFGAP2, ARFGEF1, ARFGEF2, ARFIP1, ARFIP2, ARFRP1, ARG2, ARGLU1, ARHGAP1, ARHGAP10, ARHGAP11B, ARHGAP12, ARHGAP18, ARHGAP19, ARHGAP20, ARHGAP21, ARHGAP22, ARHGAP24, ARHGAP26,
ARHGAP27, ARHGAP30, ARHGAP31, ARHGAP32, ARHGAP40, ARHGAP42, ARHGAP44, ARHGAP45, ARHGAP5, ARHGAP6, ARHGDIA, ARHGDIB, ARHGEF1, ARHGEF10L, ARHGEF11, ARHGEF12, ARHGEF15, ARHGEF16, ARHGEF17, ARHGEF18, ARHGEF19, ARHGEF2, ARHGEF37, ARHGEF40, ARHGEF7,
ARID1A, ARID1B, ARID2, ARID3A, ARID3B, ARID3C, ARID4A, ARID4B, ARID5A, ARID5B, ARIH1, ARIH2, ARIH2OS, ARK2N, ARL1, ARL10, ARL13B, ARL14EP, ARL15, ARL16, ARL2, ARL2-SNX15, ARL2BP, ARL3, ARL4A,
ARL4D, ARL5A, ARL5B, ARL6, ARL6IP1, ARL6IP4, ARL6IP5, ARL6IP6, ARL8A, ARL8B, ARMC1, ARMC10, ARMC12, ARMC2, ARMC3, ARMC6, ARMC7, ARMC8, ARMC9, ARMH1, ARMH3, ARMH4, ARNT, ARPC1A, ARPC1B,
ARPC2, ARPC3, ARPC4, ARPC4-TTLL3, ARPC5, ARPC5L, ARRB2, ARRDC1, ARRDC2, ARRDC3, ARRDC4, ARSA, ARSB, ARSK, ARV1, ARVCF, ARX, ASAH1, ASAP1, ASAP2, ASAP3, ASB1, ASB13, ASB2, ASB6,
ASB7, ASB8, ASCC1, ASCC2, ASCC3, ASCL1, ASDURF, ASF1A, ASF1B, ASGR1, ASH1L, ASH2L, ASIC1, ASIC4, ASMTL, ASNS, ASNSD1, ASPH, ASPHD2, ASPM, ASPNAT, ASRGL1, ASS1, ASTL, ASXL1,
ASXL2, ATAD2, ATAD2B, ATAD3A, ATAD3B, ATAD3C, ATAD5, ATE1, ATF1, ATF2, ATF3, ATF4, ATF6, ATF7, ATF7-NPFF, ATF7IP, ATG10, ATG101, ATG12, ATG13, ATG14, ATG16L1, ATG16L2, ATG2A, ATG2B,
ATG3, ATG4A, ATG4B, ATG4C, ATG4D, ATG5, ATG7, ATG9A, ATIC, ATL1, ATL2, ATM, ATMIN, ATN1, ATOSB, ATOX1, ATP10D, ATP11A, ATP11B, ATP13A1, ATP13A2, ATP13A3, ATP13A4, ATP1A3, ATP1B1,
ATP1B2, ATP1B3, ATP2A2, ATP2A3, ATP2B1, ATP2B4, ATP2C1, ATP5F1A, ATP5F1B, ATP5F1C, ATP5F1D, ATP5F1E, ATP5IF1, ATP5MC1, ATP5MC2, ATP5ME, ATP5MF, ATP5MF-PTCD1, ATP5MG, ATP5MK, ATP5PB, ATP5PD, ATP5PO, ATP6AP1, ATP6AP1L,
ATP6V0A1, ATP6V0A2, ATP6V0B, ATP6V0C, ATP6V0D1, ATP6V0E1, ATP6V0E2, ATP6V1A, ATP6V1B2, ATP6V1C1, ATP6V1C2, ATP6V1D, ATP6V1E1, ATP6V1E2, ATP6V1F, ATP6V1G1, ATP6V1H, ATP7A, ATP7B, ATP8A1, ATP8A2, ATP8B1, ATP8B2, ATP8B3, ATP8B4,
ATPAF2, ATPSCKMT, ATR, ATRAID, ATRIP, ATRN, ATRNL1, ATRX, ATXN1, ATXN1L, ATXN2, ATXN2L, ATXN3, ATXN7, ATXN7L1, ATXN7L2, ATXN7L3, ATXN7L3B, AUH, AUNIP, AUP1, AURKA, AURKAIP1, AUTS2, AVEN,
AVL9, AVPI1, AVPR1B, AVPR2, AXDND1, AXIN2, AXL, AZI2, AZIN2, B3GALNT1, B3GALNT2, B3GALT6, B3GAT3, B3GLCT, B3GNT2, B3GNT3, B3GNT4, B3GNT7, B3GNT8, B4GALNT1, B4GALNT3, B4GALT1, B4GALT2, B4GALT3, B4GALT4,
B4GALT5, B4GALT6, B4GALT7, B4GAT1, B9D1, B9D2, BAALC, BAAT, BABAM1, BABAM2, BACE2, BACH1, BACH2, BAD, BAG1, BAG2, BAG3, BAG4, BAG5, BAHCC1, BAIAP2, BAIAP2L1, BAIAP2L2, BAIAP3, BAMBI,
BANF1, BAP1, BAP18, BARD1, BARHL1, BARX1, BATF, BATF3, BAX, BAZ1B, BAZ2A, BBC3, BBIP1, BBLN, BBOF1, BBS1, BBS10, BBS12, BBS2, BBS4, BBS7, BBS9, BBX, BCAP29, BCAP31,
BCAR1, BCAR3, BCAS2, BCAS3, BCAS4, BCAT1, BCAT2, BCCIP, BCDIN3D, BCKDHA, BCKDHB, BCKDK, BCL11A, BCL11B, BCL2, BCL2L1, BCL2L11, BCL2L13, BCL2L14, BCL3, BCL6, BCL6B, BCL7B, BCL7C, BCL9L,
BCLAF1, BCOR, BCORL1, BCR, BCS1L, BDH1, BDH2, BDNF, BEAN1, BECN1, BEGAIN, BEND3, BEND4, BEND5, BEND6, BEST1, BET1, BET1L, BEX4, BFSP1, BFSP2, BHLHA15, BHLHA9, BHLHE22, BHLHE23,
BHLHE40, BHLHE41, BHMT2, BICD1, BICD2, BICDL1, BICDL2, BICRA, BICRAL, BID, BIK, BIN1, BIN3, BIRC2, BIRC3, BIRC5, BIRC6, BIVM, BIVM-ERCC5, BKGD, BLCAP, BLM, BLMH, BLNK, BLOC1S1,
BLOC1S2, BLOC1S3, BLOC1S4, BLOC1S5, BLOC1S5-TXNDC5, BLOC1S6, BLTP1, BLTP2, BLTP3A, BLTP3B, BLVRA, BLVRB, BLZF1, BMAL2, BMERB1, BMF, BMI1, BMP1, BMP2K, BMP3, BMP6, BMP7, BMP8A, BMP8B, BMPR1A,
BMPR2, BMS1, BNIP1, BNIP2, BNIP3, BNIP3L, BOD1, BOD1L1, BOLA1, BOLA3, BOLL, BOP1, BORA, BORCS5, BORCS7, BORCS7-ASMT, BORCS8, BPGM, BPNT2, BPTF, BRAF, BRAP, BRAT1, BRCA1, BRCA2,
BRCC3, BRD1, BRD10, BRD3, BRD3OS, BRD4, BRD7, BRD9, BRF1, BRF2, BRI3, BRI3BP, BRINP2, BRIP1, BRIX1, BRK1, BRMS1, BRMS1L, BROX, BRPF1, BRPF3, BRSK1, BRSK2, BRWD1, BRWD3,
BSCL2, BSDC1, BSG, BSN, BSND, BST2, BTAF1, BTBD1, BTBD10, BTBD19, BTBD2, BTBD6, BTBD9, BTF3, BTF3L4, BTG1, BTG2, BTK, BTLA, BTN2A1, BTN2A2, BTN3A2, BTRC, BUB1, BUB1B,
BUB3, BUD13, BUD31, BYSL, BZW1, BZW2, C10orf143, C10orf53, C11orf21, C11orf24, C11orf65, C11orf68, C11orf71, C11orf91, C11orf96, C11orf98, C12orf42, C12orf43, C12orf60, C14orf119, C14orf39, C14orf93, C15orf40, C15orf61, C15orf62,
C16orf46, C16orf54, C16orf86, C16orf95, C17orf100, C17orf107, C17orf58, C17orf75, C18orf21, C18orf32, C18orf54, C19orf12, C19orf25, C19orf38, C19orf44, C19orf47, C19orf48P, C19orf73, C19orf84, C1orf115, C1orf159, C1orf167, C1orf174, C1orf21, C1orf216,
C1orf232, C1orf35, C1orf50, C1orf52, C1orf53, C1orf54, C1orf56, C1orf74, C1QL1, C1QL4, C1QTNF4, C1QTNF6, C1QTNF8, C1RL, C20orf144, C20orf203, C20orf96, C21orf58, C21orf91, C22orf23, C22orf39, C22orf46P, C2CD2L, C2CD3, C2CD4A,
C2CD4B, C2CD5, C2orf15, C2orf42, C2orf68, C2orf69, C2orf76, C2orf81, C2orf92, C3, C3orf18, C3orf38, C3orf52, C3orf80, C3orf86P, C4orf33, C4orf36, C4orf46, C5AR1, C5AR2, C5orf15, C5orf22, C5orf34, C5orf52, C5orf63,
C6orf120, C6orf52, C6orf62, C7orf57, C8G, C8orf33, C8orf44, C8orf76, C8orf82, C8orf88, C9orf40, C9orf72, C9orf78, C9orf85, CA11, CA13, CA2, CAAP1, CAB39, CAB39L, CABLES2, CABP1, CABYR, CACFD1, CACHD1,
CACNA1A, CACNA1F, CACNA1G, CACNA1H, CACNA1I, CACNA1S, CACNA2D3, CACNA2D4, CACNB1, CACNB3, CACNG5, CACNG7, CACTIN, CACUL1, CACYBP, CAD, CADM1, CADM4, CADPS, CAGE1, CALB2, CALCA, CALCB, CALCOCO1, CALCOCO2,
CALHM2, CALHM5, CALM1, CALM2, CALM3, CALR, CALR3, CALU, CALY, CAMK1, CAMK1D, CAMK2B, CAMK2D, CAMK2G, CAMK2N1, CAMK2N2, CAMKMT, CAMLG, CAMP, CAMSAP1, CAMSAP2, CAMTA1, CAMTA2, CAND1, CAND2,
CANT1, CANX, CAP1, CAPG, CAPN1, CAPN10, CAPN12, CAPN14, CAPN2, CAPN5, CAPN7, CAPNS1, CAPRIN1, CAPRIN2, CAPS2, CAPZA1, CAPZB, CARD10, CARD11, CARD14, CARD19, CARD8, CARF, CARHSP1, CARINH,
CARM1, CARMIL1, CARMIL2, CARMIL3, CARNMT1, CARS2, CASK, CASKIN2, CASP10, CASP2, CASP3, CASP6, CASP7, CASP8, CASP9, CAST, CASTOR1, CASTOR3P, CASZ1, CAT, CATSPER1, CATSPERD, CATSPERE, CATSPERG, CAV1,
CBARP, CBFA2T2, CBFA2T3, CBFB, CBL, CBLL1, CBLN1, CBLN3, CBR1, CBX1, CBX2, CBX3, CBX4, CBX5, CBX6, CBX7, CBX8, CBY1, CC2D1A, CC2D1B, CC2D2B, CCAR1, CCAR2, CCDC102A, CCDC102B,
CCDC106, CCDC107, CCDC110, CCDC112, CCDC116, CCDC117, CCDC12, CCDC120, CCDC121, CCDC122, CCDC124, CCDC126, CCDC127, CCDC13, CCDC134, CCDC137, CCDC138, CCDC14, CCDC141, CCDC142, CCDC144NL, CCDC146, CCDC148, CCDC149, CCDC15,
CCDC150, CCDC152, CCDC157, CCDC163, CCDC171, CCDC174, CCDC175, CCDC177, CCDC18, CCDC184, CCDC186, CCDC187, CCDC191, CCDC194, CCDC22, CCDC24, CCDC25, CCDC28A, CCDC28A-AS1, CCDC3, CCDC30, CCDC32, CCDC38, CCDC40, CCDC42,
CCDC43, CCDC50, CCDC57, CCDC59, CCDC6, CCDC61, CCDC62, CCDC66, CCDC69, CCDC7, CCDC71, CCDC71L, CCDC77, CCDC78, CCDC8, CCDC82, CCDC83, CCDC85A, CCDC85B, CCDC85C, CCDC86, CCDC87, CCDC88A, CCDC88B, CCDC88C,
CCDC90B, CCDC92, CCDC93, CCDC97, CCL2, CCL24, CCL26, CCL27, CCM2L, CCN1, CCN2, CCN5, CCNA2, CCNB1IP1, CCNB2, CCNC, CCND1, CCND2, CCND3, CCNE1, CCNE2, CCNF, CCNG1, CCNG2, CCNH,
CCNI, CCNI2, CCNJ, CCNK, CCNL1, CCNL2, CCNO, CCNP, CCNT1, CCNT2, CCNY, CCNYL1, CCP110, CCPG1, CCR10, CCR5, CCS, CCSAP, CCSER1, CCSER2, CCT2, CCT4, CCT5, CCT6A, CCT6B,
CCT7, CCT8, CCZ1, CCZ1B, CD14, CD151, CD164, CD180, CD19, CD1D, CD200, CD209, CD226, CD24, CD247, CD248, CD27, CD274, CD28, CD2AP, CD2BP2, CD302, CD320, CD37, CD38,
CD40, CD44, CD46, CD48, CD52, CD53, CD55, CD58, CD59, CD68, CD69, CD72, CD74, CD79A, CD79B, CD80, CD83, CD86, CD8A, CD9, CD99L2, CDA, CDADC1, CDAN1, CDC123,
CDC14A, CDC16, CDC20, CDC20B, CDC25A, CDC25B, CDC25C, CDC26, CDC27, CDC34, CDC37, CDC37L1, CDC40, CDC42, CDC42BPB, CDC42BPG, CDC42EP4, CDC42SE1, CDC45, CDC50A, CDC5L, CDC6, CDC7, CDC73, CDCA2,
CDCA3, CDCA4, CDCA5, CDCA7, CDCA7L, CDCA8, CDH2, CDH23, CDH24, CDHR1, CDHR2, CDHR3, CDIN1, CDIP1, CDK1, CDK11A, CDK11B, CDK12, CDK13, CDK17, CDK19, CDK20, CDK2AP1, CDK2AP2, CDK4,
CDK5, CDK5R2, CDK5RAP1, CDK5RAP2, CDK6, CDK8, CDK9, CDKAL1, CDKL2, CDKL3, CDKL5, CDKN1B, CDKN2A, CDKN2AIP, CDKN2B, CDKN2C, CDKN2D, CDKN3, CDNF, CDO1, CDPF1, CDR2L, CDS1, CDS2, CDT1,
CDV3, CDYL2, CEACAM19, CEACAM7, CEBPA, CEBPB, CEBPD, CEBPE, CEBPG, CEBPZ, CEBPZOS, CELF1, CELF5, CELF6, CELSR1, CELSR2, CELSR3, CEMIP, CEMIP2, CEMP1, CENATAC, CEND1, CENPA, CENPB, CENPBD1P,
CENPC, CENPE, CENPF, CENPH, CENPK, CENPL, CENPM, CENPN, CENPO, CENPP, CENPQ, CENPS, CENPS-CORT, CENPT, CENPU, CENPV, CENPW, CEP104, CEP112, CEP120, CEP126, CEP128, CEP135, CEP15, CEP152,
CEP162, CEP164, CEP170B, CEP19, CEP192, CEP250, CEP290, CEP295, CEP350, CEP43, CEP44, CEP55, CEP57, CEP57L1, CEP63, CEP68, CEP70, CEP76, CEP78, CEP83, CEP85L, CEP95, CEP97, CEPT1, CERCAM,
CERK, CERS2, CERS4, CERS5, CERT1, CES2, CETN3, CFAP107, CFAP119, CFAP157, CFAP184, CFAP20, CFAP206, CFAP20DC, CFAP210, CFAP221, CFAP276, CFAP298, CFAP298-TCP10L, CFAP36, CFAP410, CFAP418, CFAP43, CFAP46, CFAP52,
CFAP53, CFAP54, CFAP57, CFAP58, CFAP61, CFAP68, CFAP69, CFAP70, CFAP73, CFAP77, CFAP91, CFAP92, CFAP95, CFAP96, CFAP97, CFAP97D1, CFAP99, CFDP1, CFL2, CFLAR, CGAS, CGB1, CGGBP1, CGRRF1, CH25H,
CHAC2, CHAF1A, CHAF1B, CHAMP1, CHAT, CHCHD1, CHCHD10, CHCHD2, CHCHD3, CHCHD4, CHCHD5, CHCHD6, CHCHD7, CHCT1, CHD1, CHD1L, CHD3, CHD6, CHD7, CHD8, CHD9, CHDH, CHEK2, CHERP, CHFR,
CHGA, CHGB, CHIC2, CHIT1, CHKA, CHKB-CPT1B, CHLSN, CHM, CHML, CHMP1A, CHMP1B, CHMP2A, CHMP2B, CHMP3, CHMP4A, CHMP4B, CHMP4C, CHMP5, CHMP6, CHMP7, CHN1, CHP1, CHPF, CHPF2, CHRAC1,
CHRD, CHRM1, CHRNA2, CHRNA3, CHRNA5, CHRNB1, CHRND, CHST12, CHST15, CHST2, CHST3, CHST7, CHSY1, CHSY3, CHTF18, CHTF8, CHTOP, CHUK, CHURC1, CHURC1-FNTB, CIAO1, CIAO2A, CIAO2B, CIAPIN1, CIART,
CIB1, CIB2, CIB3, CIBAR2, CIC, CIDEB, CIITA, CILK1, CIMAP3, CIMIP2B, CIMIP5, CIMIP6, CINP, CIP2A, CIPC, CIRBP, CIROZ, CIRSR, CISD1, CISD2, CISH, CITED1, CITED2, CITED4, CIZ1,
CKAP2, CKAP2L, CKAP5, CKB, CKLF, CKLF-CMTM1, CKS1B, CKS2, CLASP1, CLASP2, CLASRP, CLBA1, CLCC1, CLCF1, CLCN2, CLCN3, CLCN4, CLCN5, CLCN6, CLCN7, CLCNKB, CLDN1, CLDN16, CLDN23, CLDN6,
CLDN7, CLDND1, CLEC16A, CLEC17A, CLEC7A, CLGN, CLHC1, CLIC4, CLINT1, CLIP1, CLIP2, CLIP3, CLK1, CLK3, CLLU1-AS1, CLMB, CLN3, CLN6, CLNS1A, CLOCK, CLP1, CLPB, CLPP, CLPSL2, CLPTM1,
CLPX, CLSPN, CLSTN1, CLSTN2, CLTA, CLTB, CLTC, CLTCL1, CLU, CLUL1, CLYBL, CMAS, CMBL, CMC1, CMIP, CMPK1, CMPK2, CMSS1, CMTM2, CMTM3, CMTM7, CMTM8, CMTR1, CMTR2, CNBD2,
CNBP, CNDP2, CNEP1R1, CNGA1, CNGA4, CNGB1, CNIH1, CNIH2, CNIH3, CNIH4, CNKSR1, CNN1, CNN2, CNN3, CNNM1, CNNM2, CNNM3, CNNM4, CNOT1, CNOT10, CNOT11, CNOT12, CNOT2, CNOT4, CNOT6,
CNOT6L, CNOT7, CNOT8, CNOT9, CNP, CNPPD1, CNPY2, CNPY3, CNPY4, CNR1, CNR2, CNST, CNTD1, CNTFR, CNTLN, CNTNAP1, CNTRL, CNTROB, COA1, COA3, COA4, COA5, COA6, COA7, COA8,
COASY, COBLL1, COCH, COG1, COG2, COG3, COG4, COG6, COG7, COG8, COIL, COL16A1, COL18A1, COL19A1, COL23A1, COL25A1, COL27A1, COL2A1, COL4A2, COL4A3, COL4A4, COL6A1, COL6A2, COL9A2, COLEC11,
COLGALT1, COMMD1, COMMD10, COMMD2, COMMD3, COMMD3-BMI1, COMMD6, COMMD7, COMMD8, COMMD9, COMP, COMT, COMTD1, COP1, COPA, COPB1, COPB2, COPE, COPG1, COPG2, COPS2, COPS3, COPS6, COPS7A, COPS7B,
COPS8, COPS9, COPZ1, COQ10A, COQ10B, COQ2, COQ3, COQ4, COQ5, COQ6, COQ7, COQ9, CORIN, CORO1A, CORO1B, CORO1C, CORO2A, CORO2B, CORO6, COTL1, COX10, COX11, COX14, COX15, COX16,
COX17, COX18, COX19, COX20, COX5A, COX5B, COX6A1, COX7A2L, COX7B, COX7C, COX8A, COXFA4, COXFA4L2, COXFA4L3, CPA5, CPAP, CPD, CPEB2, CPEB3, CPEB4, CPED1, CPLANE1, CPLANE2, CPNE1, CPNE2,
CPNE3, CPNE5, CPNE7, CPNE9, CPOX, CPPED1, CPQ, CPSF1, CPSF2, CPSF3, CPSF4, CPSF6, CPSF7, CPT1A, CPT1C, CPTP, CPVL, CPXM1, CR1, CR2, CRABP2, CRACD, CRACDL, CRACR2B, CRADD,
CRAMP1, CRAT, CRB2, CRB3, CRBN, CREB1, CREB3, CREB3L2, CREB3L4, CREB5, CREBBP, CREBL2, CREBRF, CREG2, CRELD1, CRIP1, CRIP3, CRIPAK, CRIPT, CRK, CRKL, CRLF3, CRLS1, CROCC, CRPPA,
CRTAP, CRTC1, CRTC2, CRTC3, CRY1, CRYBA2, CRYBB1, CRYBG1, CRYBG3, CRYL1, CRYZ, CRYZL1, CS, CSAD, CSDC2, CSE1L, CSF2RB, CSF3R, CSGALNACT2, CSH1, CSK, CSKMT, CSMD3, CSNK1A1, CSNK1G1,
CSNK1G2, CSNK1G3, CSNK2A1, CSNK2A2, CSPP1, CSRNP1, CSRNP2, CSRP1, CSRP2, CST6, CSTB, CSTF1, CSTF2, CSTF2T, CSTPP1, CT45A10, CT62, CTAGE1, CTBP1, CTBP2, CTBS, CTC1, CTCF, CTDNEP1, CTDSP1,
CTDSP2, CTDSPL, CTDSPL2, CTH, CTHRC1, CTIF, CTNNB1, CTNNBIP1, CTNNBL1, CTNND1, CTNND2, CTNS, CTPS1, CTR9, CTRC, CTSA, CTSB, CTSC, CTSD, CTSH, CTSZ, CTTN, CTTNBP2, CTTNBP2NL, CTU1,
CTU2, CTXN1, CTXN2, CUEDC1, CUEDC2, CUL1, CUL2, CUL3, CUL4A, CUL5, CUL7, CUL9, CUTC, CUX1, CWC15, CWC22, CWC27, CWF19L1, CWF19L2, CXCL12, CXCL16, CXCR4, CXCR5, CXorf38, CXorf58,
CXXC5, CYB561, CYB561A3, CYB561D1, CYB5A, CYB5B, CYB5D1, CYB5D2, CYB5R1, CYB5R3, CYB5R4, CYB5R5, CYBA, CYBC1, CYC1, CYCS, CYFIP2, CYGB, CYLD, CYP1A1, CYP20A1, CYP2E1, CYP2R1, CYP2U1, CYP2W1,
CYP39A1, CYP46A1, CYP4V2, CYREN, CYRIA, CYRIB, CYS1, CYSRT1, CYTH1, CYTH2, CYTH3, CYTH4, CZIB, D2HGDH, DAAM1, DAB1, DACT3, DAD1, DAGLA, DAGLB, DALRD3, DAND5, DAO, DAP, DAPK3,
DAPP1, DARS1, DARS2, DAZAP1, DAZAP2, DBF4, DBF4B, DBI, DBNL, DBP, DBT, DCAF1, DCAF11, DCAF13, DCAF16, DCAF17, DCAF4, DCAF4L2, DCAF5, DCAF6, DCAF7, DCAF8, DCAKD, DCBLD2, DCDC2,
DCDC2B, DCLRE1A, DCLRE1B, DCLRE1C, DCP1A, DCP1B, DCP2, DCPH1, DCPS, DCTD, DCTN1, DCTN2, DCTN5, DCTN6, DCTPP1, DCUN1D2, DCUN1D3, DCUN1D4, DCXR, DDA1, DDB1, DDHD1, DDI2, DDIT3, DDIT4,
DDN, DDX10, DDX17, DDX18, DDX19A, DDX19B, DDX20, DDX21, DDX25, DDX27, DDX28, DDX31, DDX39A, DDX3X, DDX42, DDX46, DDX47, DDX49, DDX50, DDX51, DDX54, DDX55, DDX59, DDX6, DDX60,
DECR1, DECR2, DEDD, DEDD2, DEF6, DEF8, DEK, DELE1, DEMA1, DENND1B, DENND2A, DENND2B, DENND2C, DENND2D, DENND3, DENND4A, DENND4B, DENND4C, DENND5A, DENND5B, DENND6A, DENND6B, DENR, DEPDC1, DEPDC1B,
DEPDC4, DEPDC5, DEPDC7, DEPTOR, DERA, DERL1, DERL2, DERPC, DESI1, DESI2, DET1, DEXI, DFFA, DFFB, DGAT1, DGAT2, DGCR6L, DGCR8, DGKA, DGKD, DGKE, DGKG, DGKH, DGKQ, DGKZ,
DGLUCY, DGUOK, DHCR24, DHCR7, DHDDS, DHDH, DHFR, DHODH, DHPS, DHRS1, DHRS12, DHRS13, DHRS3, DHTKD1, DHX15, DHX29, DHX30, DHX33, DHX34, DHX35, DHX36, DHX38, DHX40, DHX57, DHX58,
DHX8, DHX9, DIAPH1, DIAPH2, DIAPH3, DICER1, DIDO1, DIMT1, DIO1, DIP2A, DIP2B, DIPK1A, DIPK2A, DIRAS2, DIS3, DIS3L, DISC1, DISP2, DISP3, DIXDC1, DKC1, DKK1, DLAT, DLEC1, DLEU1,
DLG2, DLG4, DLGAP3, DLGAP4, DLL3, DLL4, DLST, DLX1, DLX2, DLX3, DLX4, DLX6, DMAC2L, DMAP1, DMGDH, DMKN, DMPK, DMRT2, DMRTA2, DMTF1, DMTN, DMXL2, DNA2, DNAAF1, DNAAF10,
DNAAF11, DNAAF19, DNAAF2, DNAAF4, DNAAF5, DNAAF6, DNAAF8, DNAAF9, DNAH10, DNAH11, DNAH12, DNAH3, DNAH7, DNAI3, DNAI4, DNAI7, DNAJA1, DNAJA2, DNAJB1, DNAJB11, DNAJB12, DNAJB14, DNAJB2, DNAJB4, DNAJB5,
DNAJB6, DNAJB9, DNAJC1, DNAJC10, DNAJC11, DNAJC13, DNAJC14, DNAJC15, DNAJC16, DNAJC17, DNAJC19, DNAJC2, DNAJC21, DNAJC22, DNAJC24, DNAJC25, DNAJC25-GNG10, DNAJC27, DNAJC3, DNAJC30, DNAJC4, DNAJC5, DNAJC6, DNAJC8, DNAL1,
DNASE1, DNASE1L1, DNASE1L2, DNASE2, DNER, DNHD1, DNLZ, DNM1, DNM1L, DNM2, DNM3, DNMBP, DNMT1, DNMT3A, DNMT3B, DNPH1, DNTTIP1, DOC2A, DOCK10, DOCK11, DOCK2, DOCK3, DOCK4, DOCK6, DOCK7,
DOCK8, DOCK9, DOHH, DOK4, DOK7, DOLK, DOLPP1, DONSON, DOP1A, DOP1B, DORIP1, DOT1L, DPAGT1, DPCD, DPF1, DPF2, DPF3, DPH1, DPH2, DPH3, DPH5, DPH6, DPH7, DPM1, DPM2,
DPM3, DPP3, DPP4, DPP8, DPP9, DPY19L3, DPY19L4, DPY30, DPYSL4, DPYSL5, DQX1, DR1, DRAM1, DRAM2, DRAP1, DRC10, DRC2, DRC3, DRC4, DRC8, DRC9, DRD1, DRG1, DRG2, DRGX,
DROSHA, DSCAML1, DSCC1, DSCR4, DSCR8, DSE, DSN1, DSP, DST, DSTN, DSTYK, DTD1, DTD2, DTL, DTNB, DTNBP1, DTWD1, DTWD2, DTX1, DTX3L, DTX4, DTYMK, DUS1L, DUSP1, DUSP10,
DUSP11, DUSP12, DUSP14, DUSP15, DUSP16, DUSP18, DUSP19, DUSP2, DUSP22, DUSP23, DUSP28, DUSP3, DUSP4, DUSP5, DUSP6, DUSP7, DUSP9, DUT, DVL1, DVL2, DYM, DYNC1I1, DYNC1I2, DYNC1LI1, DYNC2H1,
DYNC2I1, DYNC2I2, DYNC2LI1, DYNLL1, DYNLL2, DYNLRB1, DYNLRB2, DYNLT1, DYNLT2, DYNLT2B, DYNLT3, DYNLT4, DYRK1A, DYRK1B, DYRK2, DYRK3, DYRK4, DYSF, DZANK1, DZIP3, E2F1, E2F2, E2F3, E2F4, E2F5,
E2F6, E2F7, E2F8, E4F1, EAF1, EAF2, EAPP, EARS2, EBAG9, EBF1, EBF2, EBF3, EBF4, EBPL, ECE1, ECHDC1, ECHDC2, ECHDC3, ECHS1, ECI1, ECI2, ECSIT, ECT2, EDC3, EDC4,
EDEM1, EDEM2, EDEM3, EDF1, EDN1, EDRF1, EEA1, EED, EEF1A1, EEF1A2, EEF1AKMT1, EEF1AKMT2, EEF1AKMT4-ECE2, EEF1B2, EEF1E1, EEF1E1-BLOC1S5, EEF1G, EEF2, EEF2K, EEFSEC, EEIG1, EEIG2, EEPD1, EFCAB11, EFCAB12,
EFCAB13, EFCAB14, EFCAB5, EFCAB6, EFCAB7, EFCC1, EFEMP2, EFHB, EFHC1, EFHC2, EFHD1, EFHD2, EFL1, EFNA1, EFNA3, EFNA4, EFNA5, EFNB1, EFNB2, EFNB3, EFR3A, EFR3B, EFTUD2, EGFL7, EGLN2,
EGLN3, EGR1, EGR2, EGR3, EGR4, EHBP1L1, EHD1, EHD2, EHD3, EHD4, EHMT1, EI24, EID1, EID2, EID2B, EID3, EIF1, EIF1AD, EIF1AX, EIF1B, EIF2A, EIF2AK1, EIF2AK2, EIF2AK3, EIF2AK4,
EIF2B1, EIF2B2, EIF2B3, EIF2B4, EIF2B5, EIF2D, EIF2S1, EIF2S2, EIF2S3, EIF3A, EIF3B, EIF3D, EIF3E, EIF3G, EIF3J, EIF3K, EIF3L, EIF3M, EIF4A1, EIF4A2, EIF4A3, EIF4B, EIF4E1B, EIF4E3, EIF4EBP1,
EIF4EBP2, EIF4ENIF1, EIF4G1, EIF4G2, EIF4G3, EIF4H, EIF5, EIF5A, EIF5A2, EIF5B, EIF6, EIPR1, ELAC1, ELAC2, ELAPOR1, ELAPOR2, ELAVL1, ELAVL3, ELF1, ELF2, ELF4, ELFN1, ELFN2, ELK1, ELK3,
ELK4, ELL, ELL2, ELL3, ELMO1, ELMOD1, ELMOD2, ELMOD3, ELOA, ELOA2, ELOB, ELOC, ELOF1, ELOVL1, ELOVL2, ELOVL3, ELOVL4, ELOVL5, ELOVL6, ELP1, ELP2, ELP4, ELP6, EMC1, EMC10,
EMC2, EMC3, EMC4, EMC6, EMC7, EMC8, EMC9, EMD, EME2, EMG1, EMID1, EMILIN1, EMILIN2, EML2, EML3, EML4, EML5, EML6, EMP2, EMP3, EMSY, EMX1, EN1, EN2, ENAH,
ENC1, ENDOD1, ENDOG, ENDOU, ENDOV, ENGASE, ENHO, ENKD1, ENKUR, ENO3, ENO4, ENOPH1, ENOSF1, ENOX1, ENOX2, ENPP1, ENPP3, ENPP4, ENPP5, ENTPD4, ENTPD5, ENTPD6, ENTPD7, ENTR1, ENY2,
EOGT, EOLA2, EOMES, EP300, EP400, EP400P1, EPAS1, EPB41, EPB41L2, EPB41L4A, EPB41L4B, EPB41L5, EPB42, EPC1, EPC2, EPDR1, EPG5, EPHA1, EPHA2, EPHA3, EPHA4, EPHA6, EPHA7, EPHB3, EPHB4,
EPHB6, EPHX1, EPHX3, EPM2A, EPM2AIP1, EPN1, EPRS1, EPS15, EPS8, EPS8L1, EPSTI1, ERAL1, ERAP1, ERBIN, ERC1, ERCC1, ERCC2, ERCC3, ERCC4, ERCC6, ERCC6L, ERCC6L2, ERCC8, ERF, ERFE,
ERFL, ERG28, ERGIC1, ERGIC2, ERH, ERI2, ERICH6, ERLEC1, ERLIN2, ERMAP, ERMARD, ERMP1, ERN1, ERO1A, ERO1B, ERP27, ERP29, ERP44, ERRFI1, ERV3-1, ERVK3-1, ESAM, ESCO1, ESD, ESF1,
ESPL1, ESPN, ESPNL, ESR2, ESRP1, ESRP2, ESRRA, ESS2, ESYT1, ESYT2, ETAA1, ETF1, ETFA, ETFB, ETFDH, ETFRF1, ETHE1, ETNK1, ETS2, ETV2, ETV3, ETV6, ETV7, EVA1B, EVA1C,
EVC, EVC2, EVI2B, EVI5L, EVL, EVX2, EWSR1, EXD1, EXD2, EXD3, EXO1, EXO5, EXOC1, EXOC2, EXOC3, EXOC3L1, EXOC4, EXOC5, EXOC6B, EXOC7, EXOC8, EXOSC1, EXOSC10, EXOSC3, EXOSC4,
EXOSC5, EXOSC6, EXOSC7, EXOSC9, EXT1, EXT2, EXTL1, EXTL2, EXTL3, EYA3, EZH1, EZH2, EZR, F11R, F12, F2, F2R, F5, F8, FA2H, FAABTP, FAAH, FAAH2, FAAP20, FABP5,
FADD, FADS1, FADS2, FADS3, FAF1, FAF2, FAH, FAHD1, FAHD2A, FAM110A, FAM111A, FAM111B, FAM114A2, FAM117B, FAM120A, FAM120AOS, FAM120C, FAM124B, FAM131C, FAM133B, FAM135A, FAM13A, FAM13B, FAM149B1, FAM151B,
FAM161A, FAM161B, FAM162A, FAM168A, FAM168B, FAM170B, FAM171A2, FAM171B, FAM174B, FAM174C, FAM178B, FAM184A, FAM185A, FAM187A, FAM193A, FAM193B, FAM199X, FAM204A, FAM20B, FAM216A, FAM218A, FAM219A, FAM220A, FAM221A, FAM221B,
FAM222A, FAM227A, FAM227B, FAM228B, FAM229B, FAM234A, FAM241A, FAM241B, FAM24B, FAM32A, FAM3A, FAM3C, FAM43A, FAM43B, FAM47E, FAM50B, FAM53B, FAM53C, FAM76A, FAM76B, FAM78A, FAM78B, FAM81A, FAM81B, FAM89A,
FAM89B, FAM8A1, FAM91A1, FANCA, FANCB, FANCC, FANCD2, FANCE, FANCG, FANCI, FANCL, FANCM, FAR1, FARP1, FARS2, FAS, FASN, FASTK, FASTKD1, FASTKD2, FASTKD3, FASTKD5, FAXC, FAXDC2, FBF1,
FBH1, FBL, FBLN2, FBLN7, FBN1, FBN3, FBRS, FBRSL1, FBXL12, FBXL13, FBXL14, FBXL17, FBXL18, FBXL19, FBXL20, FBXL3, FBXL5, FBXL7, FBXL8, FBXL9P, FBXO10, FBXO11, FBXO15, FBXO16, FBXO17,
FBXO2, FBXO21, FBXO22, FBXO24, FBXO28, FBXO3, FBXO30, FBXO31, FBXO32, FBXO33, FBXO34, FBXO36, FBXO38, FBXO4, FBXO41, FBXO42, FBXO43, FBXO44, FBXO45, FBXO46, FBXO47, FBXO48, FBXO5, FBXO6, FBXO7,
FBXO8, FBXW11, FBXW2, FBXW4, FBXW5, FBXW7, FBXW8, FBXW9, FCER2, FCF1, FCHO1, FCHO2, FCHSD2, FCMR, FCRL1, FCRL3, FCRL5, FCRLA, FCRLB, FCSK, FDFT1, FDPS, FDX1, FDXR, FEM1A,
FEM1B, FEN1, FER, FERMT3, FERRY3, FEV, FEZ1, FFAR1, FFAR2, FGD2, FGD3, FGD4, FGD6, FGF1, FGF11, FGF17, FGF18, FGF19, FGF2, FGF22, FGF7, FGF9, FGFBP3, FGFR1OP2, FGFR2,
FGFRL1, FGGY, FGL2, FH, FHAD1, FHDC1, FHIP1A, FHIP1B, FHIP2A, FHIP2B, FHIT, FHOD1, FHOD3, FIBCD1, FIBP, FICD, FIG4, FIMP1, FIP1L1, FIS1, FITM2, FJX1, FKBP10, FKBP14, FKBP15,
FKBP1A, FKBP1B, FKBP2, FKBP3, FKBP4, FKBP5, FKBP7, FKBP8, FKBPL, FKRP, FKTN, FLAD1, FLCN, FLII, FLNA, FLNB, FLNC, FLOT2, FLT3, FLT3LG, FLVCR1, FLVCR2, FLYWCH1, FLYWCH2, FMC1,
FMNL1, FMNL2, FMNL3, FMO4, FMO5, FMR1, FN1, FN3KRP, FNBP1, FNBP1L, FNBP4, FNDC1, FNDC10, FNDC3A, FNDC3B, FNDC4, FNDC5, FNDC8, FNIP1, FNIP2, FNTB, FOS, FOSB, FOSL1, FOSL2,
FOXA1, FOXA3, FOXB1, FOXC1, FOXC2, FOXD1, FOXD2, FOXD3, FOXE1, FOXF1, FOXF2, FOXH1, FOXI3, FOXJ1, FOXJ2, FOXJ3, FOXK2, FOXL2, FOXL2NB, FOXM1, FOXN2, FOXN3, FOXN4, FOXO1, FOXO3,
FOXO4, FOXO6, FOXP1, FOXP2, FOXP4, FOXQ1, FOXRED1, FOXRED2, FPGT, FPR1, FPR2, FRA10AC1, FRAS1, FRAT1, FRAT2, FRMD5, FRMD8, FRMPD1, FRRS1, FRS2, FRS3, FRY, FRYL, FRZB, FSAF1,
FSCN1, FSD1, FSD1L, FSD2, FSIP1, FST, FSTL3, FTCD, FTCDNL1, FTH1, FTL, FTSJ1, FUBP1, FUCA1, FUCA2, FUNDC1, FUS, FUT1, FUT3, FUT4, FUZ, FXN, FXR2, FXYD5, FYCO1,
FYN, FYRD1, FYTTD1, FZD1, FZD2, FZD3, FZD4, FZD5, FZD6, FZD7, FZD8, FZD9, FZR1, G2E3, G3BP1, G3BP2, G6PC3, G6PD, GAA, GAB1, GAB2, GAB3, GABARAP, GABARAPL1, GABARAPL2,
GABPB1, GABPB2, GABRA6, GAD1, GADD45A, GADD45B, GADD45G, GADD45GIP1, GAK, GAL3ST1, GAL3ST4, GALE, GALK2, GALM, GALNS, GALNT1, GALNT10, GALNT11, GALNT17, GALNT18, GALNT3, GALNT4, GALNT6, GALNT7, GALNTL5,
GALR2, GALT, GAMT, GAN, GANC, GAPDH, GAPT, GAPVD1, GAR1, GAREM1, GAREM2, GARIN3, GARIN5A, GARNL3, GARS1, GART, GAS1, GAS2, GAS2L2, GAS2L3, GAS6, GATA1, GATA2, GATA6, GATAD1,
GATAD2A, GATAD2B, GATB, GATC, GATD1, GATM, GBA1, GBA2, GBF1, GBGT1, GBP4, GCA, GCAT, GCDH, GCFC2, GCGR, GCH1, GCHFR, GCKR, GCLM, GCN1, GCSAM, GCSH, GDAP1, GDAP2,
GDE1, GDF11, GDF15, GDF5, GDF7, GDF9, GDNF, GDPD1, GDPD5, GDPGP1, GEM, GEMIN2, GEMIN5, GEMIN6, GEMIN7, GEMIN8, GEN1, GET1, GET4, GFER, GFI1, GFI1B, GFM2, GFOD1, GFPT1,
GFPT2, GFY, GGA1, GGCT, GGCX, GGH, GGPS1, GGT1, GGT7, GH2, GHDC, GHITM, GHRL, GID4, GID8, GIGYF1, GIGYF2, GIMAP8, GIN1, GINM1, GINS1, GINS2, GINS3, GINS4, GIPC1,
GIPC2, GIT1, GIT2, GJA3, GJA4, GJB2, GJC1, GK, GK5, GLA, GLB1, GLB1L, GLB1L2, GLB1L3, GLCCI1, GLCE, GLDC, GLE1, GLG1, GLI1, GLI4, GLIPR1, GLIPR1L2, GLIPR2, GLIS1,
GLIS2, GLMN, GLMP, GLO1, GLRX3, GLS, GLT8D1, GLT8D2, GLUD1, GLUL, GLYR1, GM2A, GMCL1, GMDS, GMEB1, GMEB2, GMFB, GMFG, GMNN, GMPPA, GMPPB, GMPR, GMPR2, GMPS, GNA11,
GNA13, GNAI2, GNAI3, GNAQ, GNAS, GNAT2, GNAZ, GNB1, GNB1L, GNB2, GNB4, GNG10, GNG2, GNG3, GNG5, GNG7, GNG8, GNGT2, GNL3L, GNPAT, GNPDA1, GNPDA2, GNPTAB, GNPTG, GNS,
GOLGA2, GOLGA3, GOLGA4, GOLGA5, GOLGA7, GOLGA8A, GOLIM4, GOLM2, GOLPH3, GOLPH3L, GON4L, GOPC, GORAB, GORASP1, GOSR1, GOSR2, GOT1, GOT2, GP6, GP9, GPAA1, GPALPP1, GPATCH11, GPATCH2, GPATCH2L,
GPATCH3, GPATCH4, GPATCH8, GPBAR1, GPBP1, GPBP1L1, GPC1, GPC2, GPC5, GPCPD1, GPHRB, GPKOW, GPLD1, GPM6A, GPN2, GPN3, GPR101, GPR107, GPR108, GPR132, GPR135, GPR137, GPR137B, GPR137C, GPR141
